Compound: ANISINDIONE
Species: Homo sapiens
Database: Probes & Drugs

Targets (13):
- ALOX5 (arachidonate 5-lipoxygenase): cellular pActivity 5.04
- F2 (coagulation factor II, thrombin): modulator
- GGCX (gamma-glutamyl carboxylase): inhibitor; drug target
- HPGD (15-hydroxyprostaglandin dehydrogenase): biochemical pActivity 5.35
- MAOA (monoamine oxidase A): biochemical pActivity 4.04
- MAPT (microtubule associated protein tau): biochemical pActivity 4.57
- NPC1 (NPC intracellular cholesterol transporter 1): biochemical pActivity 5.25
- PHKA2 (phosphorylase kinase regulatory subunit alpha 2): biochemical pActivity 4.75
- PTGS1 (prostaglandin-endoperoxide synthase 1): biochemical pActivity 4.89
- PTGS2 (prostaglandin-endoperoxide synthase 2): biochemical pActivity 4.98
- RAB9A (RAB9A, member RAS oncogene family): biochemical pActivity 5.35
- SMN1 (survival of motor neuron 1, telomeric): biochemical pActivity 5.4
- TP53 (tumor protein p53): biochemical pActivity 4.95
